Organism: Homo sapiens
Source: DSigDB
Evidence: text mining of abstracts

Genes named with it (3):
- KDR (kinase insert domain receptor): PMID 22070999, 22070999, 20403700, 20403700, 24630601, 24890652
- MPL (MPL proto-oncogene, thrombopoietin receptor): PMID 21318572, 20620437, 23250851, 25004319, 22826792, 23682685
- PRG4 (proteoglycan 4): PMID 21434943, 22475281, 22687850, 22980701, 22136485, 21476045

Compound: SU 5416
